Organism: Homo sapiens
Source: DSigDB
Evidence: text mining of abstracts

Genes named with it (2):
- PTEN (phosphatase and tensin homolog): PMID 22006816, 19629644, 24561792, 24473900, 24140231
- AURKB (aurora kinase B): PMID 24442476, 21972104, 22354315, 23360763, 19629644, 20016039

Compound: 4,5,6,7-tetrabromobenzotriazole
